# PMC2518525-pone.0002847.s002.xls-Dec Genes AA-CA P 0 01-Unnamed 1 TEAD1

Organism: Homo sapiens
Source: Enrichr library Rummagene transcription factors
Set type: gene sets mined from supplementary tables of open-access papers
Resource: https://rummagene.com/

Genes (35):
ST3GAL5 CFLAR RBM3 SOX11 KRT8 ADI1 FLNB LRRC17 NID2 STXBP6 BHLHE40 ELP5 NPAS2 LRRN3 MFAP2 SLC39A4 SPCS3 GLRX HBEGF GRK3 RNF20 FZD7 VEGFA ANTXR1 IL6
STAC PLOD2 JUP UCHL1 TEK EPHB4 ITGA6 SRSF6 ATP10A TNFSF4

Study: PMC2518525
